Organism: Homo sapiens
Source: DSigDB
Evidence: approved drug, PubChem bioassay activity

Targets (1):
- ABCB1 (ATP binding cassette subfamily B member 1)

Compound: MOXALACTAM DISODIUM
